SERPINE1
Homo sapiens, Harmonizome dataset Pathway Commons Protein-Protein Interactions

serpin peptidase inhibitor, clade E (nexin, plasminogen activator inhibitor type 1), member 1. This gene encodes a member of the serine proteinase inhibitor (serpin) superfamily. This member is the principal inhibitor of tissue plasminogen activator (tPA) and urokinase (uPA), and hence is an inhibitor of fibrinolysis. Defects in this gene are the cause of plasminogen activator inhibitor-1 deficiency (PAI-1 deficiency), and high concentrations of the gene product are associated with thrombophilia. Alternatively spliced transcript variants encoding different isoforms have been found for this gene. [provided by RefSeq, Sep 2009] (NCBI Entrez Gene Database, 5054)

Link: http://www.ncbi.nlm.nih.gov/gene/5054
Set type: interacting protein
Association: protein-protein associations from low-throughput or high-throughput protein-protein interaction data
Measurement: association by data aggregation

Genes (198):
HMGB1, GIPC1, XPO1, BCAS2, MKI67, RPS11, MAP7D2, SMARCA5, ASH2L, ABL1, PRPF31, CHAF1A, CDK2, CLASP1, SNX3, HOXC9, YKT6, TNPO1, RAC3, CSE1L, HEY1, ARL8B, RAB8B, SSRP1, FIP1L1,
HNF4A, GNL3L, CDC42, RPS27, MARCKS, SNRPA, RAB10, CCDC59, SERPINE2, XPO5, GFAP, RPS4X, SEPTIN9, RPL11, TIA1, LRP2, HOXA9, UBC, MYL6, LSM14A, TAF15, ORM1, TMED10, FIS1, PSMB1,
WDR48, RPS28, TUBA1C, LSM2, RABAC1, PRPF19, THBD, COL1A1, HNRNPA1, AP3B1, SSBP1, TNPO2, CDC23, SNRNP35, SEC16A, GCN1, GTSE1, LRP1B, RPL38, CTPS1, RNPC3, CAD, SRI, MYL12A, RPL30,
ZMAT5, MED8, RCBTB1, TUBB, YIPF1, CPSF6, TRIP11, KLK2, IPO5, ZNF768, POLR2A, DAZAP1, PRC1, PTBP3, DNAJA2, NCOR1, RPS14, TMPO, MMP3, PDCD7, MZT2B, NUP50, CNOT12, FLYWCH1, RER1,
RPRD1A, TUBA1A, BACH1, COA5, UPF1, GSTP1, LENG1, KLF16, ELANE, ESS2, SNRPE, MAZ, IGFBP5, ACTR1A, TXN, PRMT1, ASF1A, RPS10, COX5B, PLAT, VLDLR, HIKESHI, HSP90AA1, CELF2, PLAU,
C1orf35, SMARCB1, RBFOX2, THOC2, ACTN4, BET1, RBM39, UBQLN4, ANAPC10, H1-3, MSX1, TERF2, PSMA3, ALYREF, TIMM44, MARK2, ANXA2, RAN, DYNLL2, MYH10, CEP55, TNRC6C, PDCD6, PLS3, IER3IP1,
DES, WDR41, LDHB, TF, SF3B5, TARDBP, BCL7C, TOPBP1, SACK1D, HOXC8, UPF2, ARL1, PPIL1, CFL1, PLG, TP53, RPS19BP1, KRT18, NACA, SEC24B, SKA3, VAT1, RAB1A, SNAP29, NOS2,
RPS7, PLAUR, NUP155, SRP19, MSANTD4, VTN, MED30, HMMR, CAMSAP3, HOXB9, ARCN1, HNF1A, GATAD2A, TFCP2, F2, LRP1, NEFM, DNAJC9, RAB23, CUL2, RPL35A, RAE1, TRIM33
